Relations of Homo sapiens MAGEB2 in curated interaction databases, through Pathway Commons

MAGEB2 interacts with AATF (BioGRID) [PMID 33961781]; ABT1 (BioGRID) [PMID 33961781]; ANAPC2 (IntAct) [PMID 17353931]; ARID3A (IntAct/BioGRID) [PMID 32296183]; ARRB1 (BioGRID) [PMID 33961781]; ASH1L (BioGRID) [PMID 33961781]; ATG16L1 (BioGRID) [PMID 37689310]; ATXN1 (IntAct/BioGRID) [PMID 23275563]; BBX (BioGRID) [PMID 33961781]; BLM (BioGRID) [PMID 33961781]; BMI1 (IntAct) [PMID 34316702]; BMS1 (BioGRID) [PMID 33961781]; BOP1 (BioGRID) [PMID 33961781]; BRCA1 (BioGRID) [PMID 26831064]; BRD7 (BioGRID) [PMID 30940648]; BRIX1 (BioGRID) [PMID 33961781]; BUD13 (BioGRID) [PMID 33961781]; C12orf43 (BioGRID) [PMID 33961781]; C1QBP (BioGRID) [PMID 33961781]; C7orf50 (BioGRID) [PMID 33961781]; C8orf33 (BioGRID) [PMID 33961781]; CAPRIN1 (BioGRID) [PMID 35271311]; CCDC137 (BioGRID) [PMID 33961781]; CCNL2 (IntAct/BioGRID) [PMID 32296183]; CDK11B (BioGRID) [PMID 33961781].
MAGEB2 interacts with CDK12 (BioGRID) [PMID 33961781]; CDK13 (BioGRID) [PMID 33961781]; CDKN2AIP (BioGRID) [PMID 33961781]; CEBPZ (BioGRID) [PMID 33961781]; CENPU (BioGRID) [PMID 33961781]; CHD3 (BioGRID) [PMID 33961781]; CHERP (BioGRID) [PMID 33961781]; CMSS1 (BioGRID) [PMID 33961781]; CSNK2A1 (BioGRID) [PMID 35271311]; CSNK2B (IntAct/BioGRID) [PMID 17353931]; CTCF (BioGRID) [PMID 33961781]; CYLD (BioGRID) [PMID 27591049]; DAXX (BioGRID) [PMID 33961781]; DCAF11 (BioGRID) [PMID 37689310]; DCAF4 (BioGRID) [PMID 37689310]; DDIT4L (IntAct) [PMID 32296183]; DDRGK1 (BioGRID) [PMID 32807901]; DDX10 (BioGRID) [PMID 33961781]; DDX18 (BioGRID) [PMID 33961781]; DDX21 (BioGRID) [PMID 33961781]; DDX24 (BioGRID) [PMID 33961781]; DDX27 (BioGRID) [PMID 33961781]; DDX31 (BioGRID) [PMID 33961781]; DDX50 (BioGRID) [PMID 33961781]; DDX51 (BioGRID) [PMID 33961781].
MAGEB2 interacts with DDX54 (BioGRID) [PMID 33961781]; DDX55 (BioGRID) [PMID 33961781]; DDX56 (BioGRID) [PMID 33961781]; DET1 (BioGRID) [PMID 37689310]; DGCR8 (BioGRID) [PMID 33961781]; DHX30 (BioGRID) [PMID 33961781]; DHX36 (BioGRID) [PMID 33961781]; DHX37 (BioGRID) [PMID 33961781]; DHX57 (BioGRID) [PMID 33961781]; DHX8 (BioGRID) [PMID 33961781]; DHX9 (BioGRID) [PMID 33961781]; DIMT1 (BioGRID) [PMID 33961781]; DKC1 (BioGRID) [PMID 33961781]; DNTTIP2 (BioGRID) [PMID 33961781]; DROSHA (BioGRID) [PMID 33961781]; EBNA1BP2 (BioGRID) [PMID 33961781]; ECSIT (IntAct/BioGRID) [PMID 32296183]; EGR1 (IntAct/BioGRID) [PMID 26496610]; EME1 (BioGRID) [PMID 33961781]; EPB41L4B (BioGRID) [PMID 33961781]; EPB41L5 (BioGRID) [PMID 33961781]; EXOSC10 (BioGRID) [PMID 33961781]; FAM111A (BioGRID) [PMID 33961781]; FAM72D (IntAct) [PMID 17353931]; FARP2 (BioGRID) [PMID 33961781].
MAGEB2 interacts with FAS (BioGRID) [PMID 34917906]; FCF1 (BioGRID) [PMID 33961781]; FTSJ3 (BioGRID) [PMID 33961781]; FUS (IntAct) [PMID 17353931, 32814053]; GLYR1 (BioGRID) [PMID 33961781]; GNL2 (BioGRID) [PMID 33961781]; GPATCH4 (BioGRID) [PMID 33961781]; GTF3C2 (BioGRID) [PMID 33961781]; GTPBP10 (BioGRID) [PMID 33961781]; GTPBP4 (BioGRID) [PMID 33961781]; H1-6 (BioGRID) [PMID 33961781]; H2AC11 (BioGRID) [PMID 33961781]; H2AC13 (BioGRID) [PMID 33961781]; H2AC15 (BioGRID) [PMID 33961781]; H2AC16 (BioGRID) [PMID 33961781]; H2AC17 (BioGRID) [PMID 33961781]; H2AC21 (BioGRID) [PMID 33961781]; H2AX (BioGRID) [PMID 33961781]; H2BC10 (IntAct) [PMID 17353931]; H2BC4 (IntAct) [PMID 17353931]; H2BC6 (IntAct) [PMID 17353931]; H2BC7 (IntAct) [PMID 17353931]; H2BC8 (IntAct) [PMID 17353931]; HCK (IntAct/BioGRID) [PMID 31980649]; HDAC1 (BioGRID) [PMID 26468294].
MAGEB2 interacts with HDAC3 (BioGRID) [PMID 26468294]; HDGF (BioGRID) [PMID 21907836]; HERC5 (BioGRID) [PMID 33961781]; HNRNPM (IntAct) [PMID 17353931]; HP1BP3 (BioGRID) [PMID 33961781]; HSCB (IntAct/BioGRID) [PMID 28380382]; IFT22 (IntAct) [PMID 17353931]; ILF3 (BioGRID) [PMID 33961781]; IMP3 (BioGRID) [PMID 33961781]; IMP4 (BioGRID) [PMID 33961781]; KNOP1 (BioGRID) [PMID 33961781]; KRI1 (BioGRID) [PMID 33961781]; KRR1 (BioGRID) [PMID 33961781]; LARP1B (BioGRID) [PMID 33961781]; LENG8 (BioGRID) [PMID 33961781]; LUC7L (BioGRID) [PMID 33961781]; LXN (IntAct/BioGRID) [PMID 17353931]; LYAR (BioGRID) [PMID 33961781]; MACROH2A1 (BioGRID) [PMID 33961781]; MAD2L1 (IntAct) [PMID 17353931]; MAGEB4 (BioGRID) [PMID 33961781]; MAGEC2 (BioGRID) [PMID 33961781]; MAK16 (BioGRID) [PMID 33961781]; MAP2K5 (IntAct/BioGRID) [PMID 31980649]; MAP3K1 (BioGRID) [PMID 33961781].
MAGEB2 interacts with MAP7D1 (BioGRID) [PMID 33961781]; MOV10 (BioGRID) [PMID 33961781]; MPHOSPH10 (BioGRID) [PMID 33961781]; MRPS25 (BioGRID) [PMID 33961781]; MUS81 (BioGRID) [PMID 33961781]; MYBBP1A (BioGRID) [PMID 33961781]; MYC (BioGRID) [PMID 35013218, 36424410]; MYCN (BioGRID) [PMID 35013218]; MYEF2 (BioGRID) [PMID 33961781]; NAT10 (BioGRID) [PMID 33961781]; NCL (BioGRID) [PMID 33961781]; NEPRO (BioGRID) [PMID 33961781]; NIFK (BioGRID) [PMID 33961781]; NIP7 (BioGRID) [PMID 33961781]; NKAPD1 (BioGRID) [PMID 33961781]; NKRF (BioGRID) [PMID 33961781]; NKTR (BioGRID) [PMID 33961781]; NLE1 (BioGRID) [PMID 33961781]; NLRP7 (BioGRID) [PMID 33838681]; NMNAT1 (BioGRID) [PMID 33961781]; NOA1 (BioGRID) [PMID 33961781]; NOC2L (BioGRID) [PMID 33961781]; NOC3L (BioGRID) [PMID 33961781]; NOL10 (BioGRID) [PMID 33961781]; NOL12 (BioGRID) [PMID 33961781].
MAGEB2 interacts with NOL6 (BioGRID) [PMID 33961781]; NOL8 (BioGRID) [PMID 33961781]; NOM1 (BioGRID) [PMID 33961781]; NOP10 (BioGRID) [PMID 33961781]; NOP16 (BioGRID) [PMID 33961781]; NOP2 (BioGRID) [PMID 33961781]; NOP53 (BioGRID) [PMID 33961781]; NOP9 (BioGRID) [PMID 33961781]; NPM1 (BioGRID) [PMID 35271311]; NSA2 (BioGRID) [PMID 33961781]; NSD1 (BioGRID) [PMID 33961781]; NSD2 (BioGRID) [PMID 33961781]; NSUN4 (BioGRID) [PMID 33961781]; NVL (BioGRID) [PMID 33961781]; OASL (BioGRID) [PMID 33961781]; PAK1IP1 (BioGRID) [PMID 33961781]; PARN (BioGRID) [PMID 33961781]; PATZ1 (BioGRID) [PMID 33961781]; PDCD11 (BioGRID) [PMID 33961781]; PHB1 (BioGRID) [PMID 27025967]; PIP5K1A (BioGRID) [PMID 33961781]; POLR1G (BioGRID) [PMID 33961781]; POLRMT (BioGRID) [PMID 33961781]; POP1 (BioGRID) [PMID 33961781]; PPAN (BioGRID) [PMID 33961781].
MAGEB2 interacts with PPIG (BioGRID) [PMID 33961781]; PRDM15 (BioGRID) [PMID 33961781]; PRKAR1A (IntAct/BioGRID) [PMID 31980649]; PRKRA (BioGRID) [PMID 33961781]; PRMT5 (IntAct/BioGRID) [PMID 23455924]; PRP4K (BioGRID) [PMID 33961781]; PSEN1 (IntAct/BioGRID) [PMID 25959826]; PSPC1 (BioGRID) [PMID 35271311]; PUM3 (BioGRID) [PMID 33961781]; PURA (BioGRID) [PMID 33961781]; PURB (BioGRID) [PMID 33961781]; PWP2 (BioGRID) [PMID 33961781]; QRICH2 (IntAct) [PMID 17353931]; RAB5A (IntAct/BioGRID) [PMID 31980649]; RAC1 (IntAct/BioGRID) [PMID 31980649]; RARA (IntAct/BioGRID) [PMID 17353931, 35271311]; RBBP6 (BioGRID) [PMID 33961781]; RBM19 (BioGRID) [PMID 33961781]; RBM23 (BioGRID) [PMID 33961781]; RBM28 (BioGRID) [PMID 33961781]; RBM34 (BioGRID) [PMID 33961781]; RBMX2 (BioGRID) [PMID 33961781]; REXO4 (BioGRID) [PMID 33961781]; RFC1 (BioGRID) [PMID 33961781]; RIOX1 (BioGRID) [PMID 33961781].
MAGEB2 interacts with RIOX2 (BioGRID) [PMID 33961781]; RNPC3 (BioGRID) [PMID 33961781]; RPF1 (BioGRID) [PMID 33961781]; RPF2 (BioGRID) [PMID 33961781]; RPGRIP1 (IntAct/BioGRID) [PMID 25416956]; RPL10 (BioGRID) [PMID 33961781]; RPL10A (BioGRID) [PMID 33961781]; RPL10L (BioGRID) [PMID 33961781]; RPL11 (BioGRID) [PMID 33961781]; RPL12 (BioGRID) [PMID 33961781]; RPL13 (BioGRID) [PMID 33961781]; RPL14 (BioGRID) [PMID 33961781]; RPL15 (BioGRID) [PMID 33961781]; RPL17 (BioGRID) [PMID 33961781]; RPL18 (BioGRID) [PMID 33961781]; RPL18A (IntAct/BioGRID) [PMID 17353931, 33961781]; RPL19 (BioGRID) [PMID 33961781, 35271311]; RPL21 (BioGRID) [PMID 17353931]; RPL22 (IntAct) [PMID 17353931]; RPL23A (IntAct/BioGRID) [PMID 17353931, 33961781]; RPL24 (IntAct) [PMID 17353931]; RPL26 (IntAct/BioGRID) [PMID 17353931]; RPL26L1 (BioGRID) [PMID 33961781]; RPL27 (BioGRID) [PMID 33961781]; RPL27A (BioGRID) [PMID 33961781].
MAGEB2 interacts with RPL28 (IntAct/BioGRID) [PMID 17353931, 33961781]; RPL29 (IntAct) [PMID 17353931]; RPL3 (IntAct/BioGRID) [PMID 17353931, 33961781]; RPL31 (IntAct/BioGRID) [PMID 17353931, 33961781]; RPL32 (IntAct) [PMID 17353931]; RPL34 (IntAct/BioGRID) [PMID 17353931]; RPL35 (IntAct/BioGRID) [PMID 17353931, 33961781]; RPL35A (BioGRID) [PMID 33961781]; RPL36 (IntAct/BioGRID) [PMID 17353931, 33961781]; RPL36A (IntAct/BioGRID) [PMID 17353931]; RPL36AL (BioGRID) [PMID 33961781]; RPL37A (BioGRID) [PMID 33961781]; RPL4 (BioGRID) [PMID 33961781, 35271311]; RPL5 (BioGRID) [PMID 33961781]; RPL6 (BioGRID) [PMID 33961781]; RPL7 (BioGRID) [PMID 33961781]; RPL7A (BioGRID) [PMID 33961781]; RPL7L1 (BioGRID) [PMID 33961781]; RPL8 (BioGRID) [PMID 33961781]; RPL9 (BioGRID) [PMID 33961781]; RPL9P7 (BioGRID) [PMID 33961781]; RPL9P8 (BioGRID) [PMID 33961781]; RPLP0 (BioGRID) [PMID 33961781]; RPLP1 (BioGRID) [PMID 33961781]; RPLP2 (BioGRID) [PMID 33961781].
MAGEB2 interacts with RPS10 (BioGRID) [PMID 33961781]; RPS11 (IntAct/BioGRID) [PMID 17353931]; RPS13 (BioGRID) [PMID 33961781]; RPS14 (IntAct/BioGRID) [PMID 17353931, 33961781]; RPS15 (BioGRID) [PMID 33961781]; RPS16 (IntAct/BioGRID) [PMID 17353931]; RPS19 (IntAct/BioGRID) [PMID 17353931]; RPS2 (BioGRID) [PMID 33961781]; RPS23 (BioGRID) [PMID 33961781]; RPS24 (BioGRID) [PMID 33961781]; RPS26 (IntAct/BioGRID) [PMID 17353931]; RPS26P11 (BioGRID) [PMID 33961781]; RPS3A (IntAct/BioGRID) [PMID 17353931]; RPS4Y2 (BioGRID) [PMID 33961781]; RPS8 (BioGRID) [PMID 33961781]; RPS9 (IntAct/BioGRID) [PMID 17353931]; RRP15 (BioGRID) [PMID 33961781]; RRP1B (BioGRID) [PMID 33961781]; RRP8 (BioGRID) [PMID 33961781]; RRS1 (BioGRID) [PMID 33961781]; RSBN1 (BioGRID) [PMID 33961781]; RSBN1L (BioGRID) [PMID 33961781]; RSL1D1 (BioGRID) [PMID 33961781]; RSL24D1 (BioGRID) [PMID 33961781]; SCAF4 (BioGRID) [PMID 33961781].
MAGEB2 interacts with SDAD1 (BioGRID) [PMID 33961781]; SFN (BioGRID) [PMID 17361185]; SMARCA5 (BioGRID) [PMID 33961781]; SPATS2 (BioGRID) [PMID 33961781]; SPATS2L (BioGRID) [PMID 33961781]; SPOUT1 (BioGRID) [PMID 33961781]; SPTY2D1 (BioGRID) [PMID 33961781]; SRBD1 (BioGRID) [PMID 33961781]; SREK1 (BioGRID) [PMID 33961781]; SRFBP1 (BioGRID) [PMID 33961781]; SRP14 (IntAct) [PMID 17353931]; SRP19 (BioGRID) [PMID 33961781, 35271311]; SRP54 (BioGRID) [PMID 33961781]; SRP68 (BioGRID) [PMID 33961781]; SRP72 (BioGRID) [PMID 33961781]; SRP9 (BioGRID) [PMID 35271311]; SRPK1 (BioGRID) [PMID 33961781]; SRPK2 (BioGRID) [PMID 33961781]; SRRM1 (BioGRID) [PMID 33961781]; SRRM2 (IntAct) [PMID 17353931]; SRSF1 (BioGRID) [PMID 33961781]; SRSF12 (BioGRID) [PMID 33961781]; SRSF5 (BioGRID) [PMID 33961781]; SRSF8 (BioGRID) [PMID 33961781]; STAU1 (BioGRID) [PMID 33961781].
MAGEB2 interacts with STAU2 (BioGRID) [PMID 33961781]; STRBP (BioGRID) [PMID 33961781]; SURF6 (BioGRID) [PMID 33961781]; TAF1A (BioGRID) [PMID 33961781]; TAF1B (BioGRID) [PMID 33961781]; TAF1C (BioGRID) [PMID 33961781]; TAF1D (BioGRID) [PMID 33961781]; TARBP2 (BioGRID) [PMID 33961781]; TBL2 (BioGRID) [PMID 33961781]; TBL3 (BioGRID) [PMID 33961781]; TENT4B (BioGRID) [PMID 33961781]; TEX10 (BioGRID) [PMID 33961781]; TFB1M (BioGRID) [PMID 33961781]; TOE1 (BioGRID) [PMID 33961781]; TOP1 (BioGRID) [PMID 33961781]; TP53 (BioGRID) [PMID 31152661]; TRIM25 (BioGRID) [PMID 29117863]; TRIM28 (IntAct/BioGRID) [PMID 20864041]; TRIM56 (BioGRID) [PMID 33961781]; TRMT1L (BioGRID) [PMID 33961781]; TTF1 (BioGRID) [PMID 33961781]; TUT7 (BioGRID) [PMID 33961781]; TXN2 (IntAct/BioGRID) [PMID 32296183]; UBTF (BioGRID) [PMID 33741433]; UFL1 (BioGRID) [PMID 32807901].
MAGEB2 interacts with URB1 (BioGRID) [PMID 33961781]; URB2 (BioGRID) [PMID 33961781]; USP36 (BioGRID) [PMID 33961781]; USP42 (BioGRID) [PMID 33961781]; USP7 (IntAct/BioGRID) [PMID 17353931, 33961781]; UTP18 (BioGRID) [PMID 33961781]; UTP23 (BioGRID) [PMID 33961781]; UTP3 (BioGRID) [PMID 33961781]; WDR36 (BioGRID) [PMID 33961781]; WDR74 (BioGRID) [PMID 33961781]; WDR76 (BioGRID) [PMID 33961781]; WDR89 (BioGRID) [PMID 33961781]; WSB2 (BioGRID) [PMID 37689310]; WWP2 (BioGRID) [PMID 31048545]; XRN1 (BioGRID) [PMID 33961781]; YBX1 (BioGRID) [PMID 33961781]; YTHDC2 (BioGRID) [PMID 33961781]; ZBED1 (IntAct/BioGRID) [PMID 32296183]; ZBTB11 (BioGRID) [PMID 33961781]; ZC3H18 (BioGRID) [PMID 33961781]; ZC3H4 (BioGRID) [PMID 33961781]; ZC3H8 (BioGRID) [PMID 33961781]; ZC3HAV1 (BioGRID) [PMID 33961781]; ZCCHC17 (BioGRID) [PMID 33961781]; ZCCHC3 (BioGRID) [PMID 33961781].
MAGEB2 interacts with ZCCHC9 (BioGRID) [PMID 33961781]; ZFC3H1 (BioGRID) [PMID 33961781]; ZFR (BioGRID) [PMID 33961781]; ZKSCAN8 (BioGRID) [PMID 33961781]; ZNF121 (BioGRID) [PMID 33961781]; ZNF22 (BioGRID) [PMID 33961781]; ZNF317 (BioGRID) [PMID 33961781]; ZNF346 (BioGRID) [PMID 33961781]; ZNF354A (BioGRID) [PMID 33961781]; ZNF48 (BioGRID) [PMID 33961781]; ZNF512 (BioGRID) [PMID 33961781]; ZNF574 (BioGRID) [PMID 33961781]; ZNF629 (BioGRID) [PMID 33961781]; ZNF668 (BioGRID) [PMID 33961781]; ZNF689 (BioGRID) [PMID 33961781]; ZNF768 (BioGRID) [PMID 33961781]; ZNF770 (BioGRID) [PMID 33961781]; ZNF777 (BioGRID) [PMID 33961781]; ZNF800 (BioGRID) [PMID 33961781]; ZNF92 (BioGRID) [PMID 33961781]; ZRANB2 (BioGRID) [PMID 33961781].